Calcineurin subunits
Homo sapiens, HGNC gene groups

References: PMID:32859215, PMID:41004546.

Identifier: HGNC group 3596

Members (5):
PPP3CA PPP3CB PPP3CC PPP3R1 PPP3R2
